Organism: Homo sapiens
Source: Harmonizome dataset Pathway Commons Protein-Protein Interactions
Set type: interacting protein
Association: protein-protein associations from low-throughput or high-throughput protein-protein interaction data
Measurement: association by data aggregation

Genes (43):
CEP170B UBC DFFA MAP2K7 MAP3K15 PARS2 MAP2K6 STIM1 HSP90AA1 FLCN MAST3 MAP2K4 NET1 YWHAG SMC1A PRKAG2 PRKDC PRKAA2 AMOT FNIP1 HSP90AB1 FANCI PRKAB2 MAPK8 BAIAP2L1
RAC1 RB1CC1 PRH2 STIM2 MAP2K3 MAP3K5 PIK3CG SH3PXD2A GYG1 ULK1 GFPT1 RAC2 PRKAG1 PRKAA1 MLF2 MAPK14 AGL GYS1

Gene set: MAP3K6
mitogen-activated protein kinase kinase kinase 6. This gene encodes a serine/threonine protein kinase that forms a component of protein kinase-mediated signal transduction cascades. The encoded kinase participates in the regulation of vascular endothelial growth factor (VEGF) expression. Alternative splicing results in multiple transcript variants. [provided by RefSeq, Jul 2014] (NCBI Entrez Gene Database, 9064)
Link: http://www.ncbi.nlm.nih.gov/gene/9064
